rostral neuropore
Mus musculus, Alliance of Genome Resources curated wild-type expression

Identifier: EMAPA:16523
Parent terms: is a neuropore; part of prosencephalon
Aspect: anatomical structure

Genes expressed here (2):
- Bmper (BMP-binding endothelial regulator): (TS14, RNA in situ) PMID:14516682
- Ran (RAN, member RAS oncogene family): (TS14, RNA in situ) PMID:11900983
